PMC9528698-NIHMS1835045-supplement-Supp Table 44 4.Xlsx-Control TTN-Gene TTN
Homo sapiens, Enrichr library Rummagene kinases

Study: PMC9528698
Set type: gene sets mined from supplementary tables of open-access papers
Resource: https://rummagene.com/

Genes (55):
ABCA1, AGFG1, AREG, ARL4C, BMP6, C5AR1, CABLES1, CD14, CD300E, CD44, CEMIP2, CHMP3, CRACDL, CREM, CTSB, CTSL, CTSV, DOCK4, EIF4G3, EPB41L3, FCGBP, FSCN1, GPR84, HIF1A, HSP90B1,
HSP90B2P, IL36R, KL, LGMN, LILRA1, LILRA2, LILRA3, LILRA4, LILRA6, LILRB1, LILRB2, LILRB5, LYVE1, MXD1, NAMPT, NCF4, PLEKHG2, PRKCA, RAP2B, RNF103-CHMP3, S100A9, SH3RF3, SLC16A10, TBC1D30, TGFBI,
THBS1, TIMP1, VCAN, VIL1, VWCE
